# IkappaB kinase activity

Organism: Canis lupus familiaris
Source: Gene Ontology annotations
Aspect: molecular function
Evidence codes: IBA biological aspect of ancestor; IEA electronic annotation

Catalysis of the reaction: ATP + IkappaB protein = ADP + IkappaB phosphoprotein.

Genes annotated directly (3):
- IKBKE (inhibitor of nuclear factor kappa B kinase subunit epsilon): enables, IEA
- IKBKB (inhibitor of nuclear factor kappa B kinase subunit beta): contributes to, IBA | enables, IEA
- CHUK (component of inhibitor of nuclear factor kappa B kinase complex): contributes to, IBA | enables, IEA

Identifier: GO:0008384
Parent terms: is a protein serine/threonine kinase activity
